# aberrant origin of the right subclavian artery

Organism: Mus musculus
Source: Mouse Genome Informatics, Mammalian Phenotype annotations of single-gene genotypes

the right subclavian artery arises from an atypical location on the aortic arch or the proximal descending aorta

Genes whose perturbation gives this phenotype (14):
- Tgfb2 (transforming growth factor, beta 2): Tgfb2<tm1Doe>/Tgfb2<tm1Doe> PMID:11390347
- Ednra (endothelin receptor type A): Ednra<tm1Ywa>/Ednra<tm1Ywa> PMID:9649553
- Vangl2 (VANGL planar cell polarity 2): Vangl2<Lp>/Vangl2<Lp> PMID:18296642
- Cited2 (Cbp/p300-interacting transactivator, with Glu/Asp-rich carboxy-terminal domain, 2): Cited2<tm1Bha>/Cited2<tm1Bha> PMID:11694877
- Del(16Dgcr2-Hira)1Rak: Del(16Dgcr2-Hira)1Rak/+ PMID:11239417
- Crkl (Crk like proto-oncogene, adaptor protein): Crkl<tm1Imo>/Crkl<tm1Imo> PMID:11242111
- Tbx1 (T-box 1): Tbx1<tm1Dsr>/Tbx1<+> PMID:15469978; Tbx1<tm1Dsr>/Tbx1<tm1Dsr> PMID:15469978; Tbx1<tm1.1Dsr>/Tbx1<tm1.1Dsr> PMID:15469978; 1 more
- Plxnd1 (plexin D1): Plxnd1<tm1Joe>/Plxnd1<tm1Joe> PMID:15239958
- Fgf15 (fibroblast growth factor 15): Fgf15<tm1Sms>/Fgf15<tm1Sms> PMID:15789410
- Aldh1a2 (aldehyde dehydrogenase family 1, subfamily A2): Aldh1a2<tm1Dll>/Aldh1a2<tm1Dll> PMID:12563036; Aldh1a2<tm1Dll>/Aldh1a2<tm1Ipc> PMID:12563036
- Fbln1 (fibulin 1): Fbln1<Gt(XST011)Byg>/Fbln1<Gt(XST011)Byg> PMID:18538758
- Pax9 (paired box 9): Pax9<tm1Rbal>/Pax9<tm1Rbal> PMID:34615475
- Ece1 (endothelin converting enzyme 1): Ece1<tm1Reh>/Ece1<tm1Reh> PMID:9649553
- Morc2a (microrchidia 2A): Morc2a<em1(IMPC)Wtsi>/Morc2a<em1(IMPC)Wtsi>

Further genes annotated to more specific terms (20):
- Sec24b (SEC24 homolog B, COPII coat complex component)
- H13 (histocompatibility 13)
- Cmip (c-Maf inducing protein)
- Ltap1 (lipid transport auxiliary protein 1)
- Chtop (chromatin target of PRMT1)
- Brd2 (bromodomain containing 2)
- Pax3 (paired box 3)
- Hoxa1 (homeobox A1)
- Rala (Ras like proto-oncogene A)
- Vegfa (vascular endothelial growth factor A)
- Tcf7l2 (transcription factor 7 like 2, T cell specific, HMG box)
- Col4a2 (collagen, type IV, alpha 2)
- Eya1 (EYA transcriptional coactivator and phosphatase 1)
- Tfap2a (transcription factor AP-2, alpha)
- Prmt7 (protein arginine N-methyltransferase 7)
- Chrd (chordin)
- Nsun2 (NOL1/NOP2/Sun domain family member 2)
- Myo9a (myosin IXa)
- Gbx2 (gastrulation brain homeobox 2)
- Kat6a (K(lysine) acetyltransferase 6A)

Identifier: MP:0010465
Synonyms: abnormal right subclavian artery origin
Parent terms: is a abnormal aortic arch and aortic arch branch attachment; is a abnormal right subclavian artery morphology
Child terms with annotated genes: retroesophageal right subclavian artery (23)
